# JVM-3

Organism: Homo sapiens
Source: Harmonizome dataset Sanger Dependency Map Cancer Cell Line Proteomics
Set type: cell line
Association: gene-cell line associations by differential expression of genes across cell lines
Measurement: protein expression by mass spectrometry

cell line derived from Other Blood Cancers Tumour (Cell Model Passports, SIDM01012)

Higher abundance (99):
ACTA1, ACTBL2, ACTR2, ACTR3, ANXA6, ARHGAP17, ARHGEF12, ARPC1B, ARPC3, ASCC2, ATP6AP2, BRD3, CASP3, CCDC50, CDC42, CLINT1, CLUH, CPOX, CSK, CSTA, DESI1, ECD, EIF3C, EIF3M, FNBP1,
GAPDH, GMPPB, GPR45, GTF2H1, HLA-B, HLA-G, HSD17B11, HSPG2, IGHM, IGHV3-7, IGKC, IRF4, ISG15, KIF2A, KMT2D, LAP3, MANF, MELK, MKI67, NAP1L1, NFKB1, NRM, NT5DC1, NUBP1, PA2G4,
PCBP2, PCBP3, PIGR, PLCH1, PLS1, PMM2, PPP2R5C, PRKD2, PSMB10, PSMB9, PSME1, PSME2, PTGES3, PTPN6, PUS1, RAB8A, RAC2, RAN, RAP1A, RFTN1, RPL10, RPL12, RPL13, RPL14, RPL17,
RPL23A, RPL24, RPL29, RPL36, RPS12, RPS14, RPS2, RPS3A, SEC13, SEC24C, SERPINA10, SERPINB6, STAT1, SUB1, TGFB1I1, THBS1, TMSB4X, TNIP1, TREX1, UBE2E1, UBE2N, USP15, USP19, VARS1

Lower abundance (97):
PIGO, ERC1, PACSIN3, PRMT6, PTDSS2, FOXRED1, DSTYK, PITPNM1, VAT1, SPG7, PWP2, CNOT4, MICALL1, CASP4, DNM1, UBE3C, GALNT2, STX6, CD320, CYFIP1, GBA1, MTERF4, TOR4A, STK11IP, WDR37,
CTNNA2, ALG2, DACT3, HAUS5, UXS1, CBLB, HEBP1, LEMD2, TNC, CNP, VAPB, MYO1B, SGPP1, OAS1, UBXN2A, PPIL2, SLIT1, HDIP1, RCN2, CTSA, TMED4, NME7, TXNL4A, MARK3, NUP85,
EEIG2, RBM7, TXNRD2, ARL2BP, VEZF1, MYOF, SLC25A24, DOCK7, KIF14, SCAF4, RABAC1, TAGLN3, GNG12, CHMP6, PTPRK, RAB32, APP, MTFR1L, MOV10, H6PD, WRNIP1, BANP, SEMA3D, HDAC7, RASA1,
FASTKD4, AGO1, LCOR, ENAH, CRYZL1, TOR3A, GNAQ, APLF, CENPP, TRMT5, SAP18, MTRF1L, DNAJB4, PPCS, TRBV7-6, GLB1, MYO5C, BET1, CNTLN, EPHA2, DNHD1, NKIRAS1

Link: https://cellmodelpassports.sanger.ac.uk/passports/SIDM01012
